Compound: PD148356
Species: Homo sapiens
Database: Probes & Drugs

Targets (6):
- HTT (huntingtin): biochemical pActivity 5.5
- KMT2A (lysine methyltransferase 2A): biochemical pActivity 6.0
- LMNA (lamin A/C): biochemical pActivity 5.0
- MAPT (microtubule associated protein tau): biochemical pActivity 4.9
- SMN1 (survival of motor neuron 1, telomeric): biochemical pActivity 5.1
- TP53 (tumor protein p53): biochemical pActivity 4.5
